Organism: Homo sapiens
Source: Harmonizome
Anatomical structure and cell type biomarker annotations from the HuBMAP ASCT+B tables, augmented with RNA-seq coexpression data from ARCHS4

ADAMTSL1, SEMA3E (Brain_CT2_DLCT6b 108)
B3GAT1, KLRK1, NCAM1 (Large intestine_CT1_NK cell)
GNG8, POU4F1 (Brain_CT2_Splat 334)
LHX9, PAPPA2 (Brain_CT2_Amex 407)
CD34, CD36, NOVA2, PECAM1, SOX17 (Small intestine_CT1_endothelial)
DES (Large intestine_CT1_skeletal muscle)
C1S, COL1A2, DCN, DPT, LUM (Fallopian tube_CT1_Fibroblast)
GABRG1, ISL1 (Brain_CT2_MSN 427)
ACTA2, GJA4, COXFA4L2 (Prostate gland_CT1_perictye)
BCHE, CMTM8, PDGFD (Brain_CT2_Splat 237)
HPSE2, PIEZO2 (Brain_CT2_MGE 239)
CD19, CR2, MKI67, MS4A1, PAX5 (Small intestine_CT1_B cell)
LAMP5, TTC6 (Brain_CT2_ULIT 121)
FRMD7, PCBP3 (Brain_CT2_Splat 403)
GUCA1C (Brain_CT2_DLCT6b 97)
CASZ1, EBF2, HOXB3 (Brain_CT2_Splat 343)
FCGR1A, HLA-DRA, VEGFA (Fallopian tube_CT1_neutrophil)
MCUB, RNF220, SLITRK6 (Brain_CT2_Thex 459)
CCBE1, SOX11 (Brain_CT2_Misc 401)
ETV1, MAP1B (Brain_CT2_URL 311)
BEST4 (Large intestine_CT1_absorptive)
APOD, OLIG1 (Brain_CT2_OPC 33)
ABCA13 (Brain_CT2_CA13 183)
GFRA1, PENK, TAC1 (Brain_CT2_EMSN 222)
ANKRD30B, BMP6, SOX6 (Brain_CT2_MGE 241)
C1QL1, GRIN2C, UNC5B (Brain_CT2_LLC 266)
NOVA2, SOX17 (Small intestine_CT1_endothelial cell)
EOMES (Brain_CT2_URL 308)
CALB1, EYA4, PENK (Brain_CT2_MGE 243)
DEFA5, LYZ (Small intestine_CT1_Paneth cell)

Collection: HuBMAP ASCT+B Augmented with RNA-seq Coexpression
